Organism: Homo sapiens
Source: miEAA, miRTarBase mature

microRNAs (32):
hsa-miR-519b-3p, hsa-miR-30c-5p, hsa-miR-519a-3p, hsa-miR-6871-3p, hsa-miR-32-3p, hsa-miR-106b-5p, hsa-miR-17-5p, hsa-miR-20a-5p, hsa-miR-519c-3p, hsa-miR-4661-3p, hsa-miR-30b-5p, hsa-miR-186-5p, hsa-miR-3133, hsa-miR-29c-3p, hsa-miR-5682, hsa-miR-519d-3p, hsa-miR-30a-5p, hsa-miR-130b-3p, hsa-miR-29b-3p, hsa-miR-143-5p, hsa-miR-194-5p, hsa-miR-1537-5p, hsa-miR-29a-3p, hsa-let-7a-5p, hsa-miR-30d-5p,
hsa-miR-93-5p, hsa-miR-101-3p, hsa-miR-1250-3p, hsa-miR-651-5p, hsa-miR-639, hsa-miR-20b-5p, hsa-miR-30e-5p

microRNA set: BMT2
